Organism: Drosophila melanogaster
Source: Alliance of Genome Resources disease annotations
Evidence codes: IEA electronic annotation

Associated genes (6):
- Pkcdelta (Protein kinase C delta): implicated via orthology, IEA based on Prkcq (Mmu)
- btl (breathless): marker via orthology, IEA based on Fgfr1 (Rno)
- htl (heartless): marker via orthology, IEA based on Fgfr1 (Rno)
- AIF (Apoptosis inducing factor): marker via orthology, IEA based on Aifm1 (Rno)
- hop (hopscotch): implicated via orthology, IEA based on Jak2 (Rno)
- BNIP3 (BNIP3): marker via orthology, IEA based on Bnip3 (Rno)

Disease: retinal detachment
Separation of the inner layers of the retina (neural retina) from the pigment epithelium. Retinal detachment occurs more commonly in men than in women, in eyes with degenerative myopia, in aging and in aphakia. It may occur after an uncomplicated cataract extraction, but it is seen more often if vitreous humor has been lost during surgery. (Dorland, 27th ed; Newell, Ophthalmology: Principles and Concepts, 7th ed, p310-12).
Identifier: DOID:5327
Synonyms: Retinal Detachments; Retinal Pigment Epithelial Detachment
Parent terms: is a retinal disease
